Organism: Homo sapiens
Source: GenCC gene-disease validity submissions

Genes (1):
- TUBB6 (tubulin beta 6 class V): limited (unknown, Labcorp Genetics (formerly Invitae)) PMID:29016863

Disease: facial palsy, congenital, with ptosis and velopharyngeal dysfunction
Identifier: MONDO:0060589
